Organism: Bos taurus
Source: Gene Ontology annotations
Aspect: cellular component
Evidence codes: IEA electronic annotation; ISS sequence or structural similarity

Genes annotated directly (2):
- SNU13 (small nuclear ribonucleoprotein 13): part of, ISS
- PRPF31 (pre-mRNA processing factor 31): part of, IEA

GO term: U4atac snRNP
A ribonucleoprotein complex that contains small nuclear RNA U4atac, a heptameric ring of Sm proteins, as well as several proteins that are unique to the U4atac snRNP, most of which remain associated with the U4atac snRNA both while the U4atac snRNP is free or assembled into the U4atac/U6atac complex or into a series of spliceosomal complexes.
Identifier: GO:0005690
Synonyms: snRNP U4atac
Parent terms: is a spliceosomal snRNP complex
